MP:0003948 abnormal gas homeostasis
Mus musculus, Enrichr library MGI Mammalian Phenotype 2017

Set type: genes associated with a phenotype

Genes (9):
- Ncor2 (nuclear receptor co-repressor 2)
- Tlr4 (toll-like receptor 4)
- Cbl (Cbl proto-oncogene)
- Edn2 (endothelin 2)
- Nr2c2 (nuclear receptor subfamily 2, group C, member 2)
- Helz2 (helicase with zinc finger 2, transcriptional coactivator)
- Gnas (GNAS complex locus)
- Oma1 (OMA1 zinc metallopeptidase)
- Agpat2 (1-acylglycerol-3-phosphate O-acyltransferase 2)
